abolished riboflavin binding
Schizosaccharomyces pombe, PomBase single-locus phenotype annotations

A molecular function phenotype in which riboflavin binding by a gene product (usually a protein) in a mutant does not occur. The affected gene product may be encoded by the mutated gene, or by a different gene.

Identifier: FYPO:0002785
Synonyms: riboflavin binding abolished
Parent terms: is a abnormal riboflavin binding

Genes whose perturbation gives this phenotype (1):
- rib4 (6,7-dimethyl-8-ribityllumazine synthase): rib4-W27H (amino_acid_mutation, Not assayed or wild type, Enzyme assay data) PMID:11856310; rib4-W27F (amino_acid_mutation, Not assayed or wild type, Enzyme assay data) PMID:11856310; rib4-W27G (amino_acid_mutation, Not assayed or wild type, Enzyme assay data) PMID:11856310; 2 more
